microRNA set: centrosome duplication (GO:0051298)
Species: Mus musculus
Database: miEAA, GO Annotations indirect mature

microRNAs (35):
- mmu-miR-34a-5p
- mmu-miR-466e-3p
- mmu-miR-297b-3p
- mmu-miR-466o-3p
- mmu-miR-3110-5p
- mmu-miR-3087-3p
- mmu-miR-3473c
- mmu-miR-324-3p
- mmu-miR-582-5p
- mmu-miR-5125
- mmu-miR-467g
- mmu-miR-3470b
- mmu-miR-511-3p
- mmu-miR-34b-3p
- mmu-miR-466m-3p
- mmu-let-7b-5p
- mmu-miR-466d-3p
- mmu-miR-3085-3p
- mmu-miR-26a-5p
- mmu-miR-136-5p
- mmu-miR-466p-3p
- mmu-miR-669f-3p
- mmu-miR-1b-5p
- mmu-miR-466i-3p
- mmu-miR-466a-3p
- mmu-miR-181a-5p
- mmu-miR-301b-3p
- mmu-miR-5135
- mmu-miR-3064-5p
- mmu-miR-19b-3p
- mmu-miR-376c-3p
- mmu-miR-340-5p
- mmu-miR-466b-3p
- mmu-miR-466c-3p
- mmu-miR-149-5p
